cholesterol import (GO:0070508)
Mus musculus, miEAA, GO Annotations indirect mature

microRNAs (10):
mmu-miR-345-3p mmu-miR-3090-3p mmu-miR-15a-5p mmu-miR-1941-5p mmu-miR-19b-3p mmu-miR-301b-3p mmu-miR-201-5p mmu-miR-223-3p mmu-miR-124-3p mmu-miR-29a-3p
